PRMT1
Homo sapiens, miEAA, NPInter mature

microRNAs (65):
hsa-miR-103b, hsa-miR-1179, hsa-miR-1183, hsa-miR-1251-5p, hsa-miR-1252-5p, hsa-miR-1268a, hsa-miR-1272, hsa-miR-135b-5p, hsa-miR-136-3p, hsa-miR-143-3p, hsa-miR-152-3p, hsa-miR-15b-5p, hsa-miR-16-1-3p, hsa-miR-1827, hsa-miR-1910-5p, hsa-miR-195-3p, hsa-miR-197-3p, hsa-miR-204-3p, hsa-miR-211-3p, hsa-miR-212-5p, hsa-miR-3129-5p, hsa-miR-3154, hsa-miR-3166, hsa-miR-3167, hsa-miR-3192-5p,
hsa-miR-3200-3p, hsa-miR-3202, hsa-miR-340-3p, hsa-miR-342-3p, hsa-miR-34a-3p, hsa-miR-34b-3p, hsa-miR-34c-5p, hsa-miR-365a-3p, hsa-miR-365b-3p, hsa-miR-376a-5p, hsa-miR-377-3p, hsa-miR-378a-5p, hsa-miR-378c, hsa-miR-424-5p, hsa-miR-4256, hsa-miR-4271, hsa-miR-4300, hsa-miR-4458, hsa-miR-449a, hsa-miR-449b-3p, hsa-miR-449c-3p, hsa-miR-483-3p, hsa-miR-485-3p, hsa-miR-486-3p, hsa-miR-490-3p,
hsa-miR-493-3p, hsa-miR-497-3p, hsa-miR-503-3p, hsa-miR-516a-3p, hsa-miR-516b-3p, hsa-miR-517-5p, hsa-miR-532-3p, hsa-miR-653-5p, hsa-miR-6866-3p, hsa-miR-767-3p, hsa-miR-874-3p, hsa-miR-876-5p, hsa-miR-877-3p, hsa-miR-885-3p, hsa-miR-920
